Organism: Mus musculus
Source: Gene Ontology annotations
Aspect: biological process
Evidence codes: IEA electronic annotation; IGI genetic interaction; IMP mutant phenotype; ISO sequence orthology

Genes annotated directly (5):
- Cd40 (CD40 antigen): acts upstream of or within, ISO | involved in, IGI with Traf3ip2 (part of immunoglobulin production; part of B cell mediated immunity) PMID:18624351; IEA; ISO
- Traf3ip2 (TRAF3 interacting protein 2): involved in, IGI with Cd40 (part of immunoglobulin production; part of B cell mediated immunity) PMID:18624351
- Cd40lg (CD40 ligand): acts upstream of or within, ISO | involved in, IEA; ISO
- Tnip2 (TNFAIP3 interacting protein 2): involved in, IMP PMID:16633345
- Rnf31 (ring finger protein 31): involved in, IMP PMID:20614026

Genes annotated directly: involved in, IEA; ISO (5):
Itga5, Itgb1, Traf2, Traf5, Traf6

GO term: CD40 signaling pathway
The series of molecular signals initiated by the binding of the cell surface receptor CD40 to one of its physiological ligands, and ending with the regulation of a downstream cellular process, e.g. transcription.
Identifier: GO:0023035
Synonyms: CD40 signalling pathway
Parent terms: is a cell surface receptor signaling pathway
